microRNA set: GCAACUA
Species: Gallus gallus
Database: miEAA, miRBase Seed family mature

microRNAs (1):
- gga-miR-449d-3p
